# PMC7312833 F1

Organism: Homo sapiens
Source: Enrichr library PFOCR Pathways 2023
Set type: genes read from a pathway figure of a published paper
Resource: https://pfocr.wikipathways.org/

Genes (9):
HMGB1, IL1R1, IRF3, TBK1, TLR3, TLR4, TNF, TRAF3, TRAF6

Study: PMC7312833
